Organism: Canis lupus familiaris
Source: Gene Ontology annotations
Aspect: cellular component
Evidence codes: IEA electronic annotation

Genes annotated directly (1):
- CAT: part of, IEA

GO term: catalase complex
A protein-containing complex that is capable of catalase activity.
Identifier: GO:0062151
Parent terms: is a oxidoreductase complex
